Organism: Homo sapiens
Source: DIANA-TarBase v9

Targets supported by qCLASH (1):
ZNF587

microRNA: hsa-miR-6816-5p
